Hematopoietic Stem cell:Tooth
Homo sapiens, Enrichr library CellMarker Augmented 2021

Set type: marker genes of a cell type
Resource: http://biocc.hrbmu.edu.cn/CellMarker/

Genes (98):
AIF1, AOAH, ARHGAP15, ARHGAP25, ARHGAP9, ARHGEF6, BIN2, BTK, CD2, CD244, CD300A, CD3E, CD4, CD48, CD52, CD53, CD69, CD84, CD93, CELF2, CR1, CSF2RB, CYSLTR2, CYTIP, DOCK2,
DOCK8, DOK2, ELMO1, EVI2B, FCGR3A, FGL2, FGR, FLI1, GAB3, GAPT, GBP4, GIMAP1, GIMAP4, GIMAP5, GIMAP6, GIMAP7, GIMAP8, GMFG, GPR171, GPR183, GPR65, GVINP1, HCK, HCLS1, HLA-DPA1,
HLA-DPB1, IKZF1, IL10RA, IL16, IPCEF1, ITGAL, ITM2A, JAML, KCNA3, KIT, KLHL6, LAIR1, LAPTM5, LCP2, LST1, MPEG1, MS4A6A, MYO1F, NCF4, NCKAP1L, P2RY14, PARVG, PECAM1, PIK3CG, PIK3R5,
PLCB2, PLEK, PLXNC1, PPP1R16B, PRKCB, PTPRC, RASAL3, RASGRP2, RASSF2, RCSD1, RNASE6, SAMSN1, SASH3, SH2D3C, SLA, SNX20, SPI1, SPN, TAGAP, TESPA1, TRAF3IP3, TYROBP, WDFY4
